nucleoside import across plasma membrane
Macaca mulatta, Gene Ontology annotations

The directed movement of nucleoside from outside of a cell, across the plasma membrane and into the cytosol.

Identifier: GO:0180015
Parent terms: is a import across plasma membrane; is a nucleoside transmembrane transport
Aspect: biological process
Evidence codes: IEA electronic annotation

Genes annotated directly (1):
- SLC28A1 (solute carrier family 28 member 1): involved in, IEA
